negative regulation of peptidyl-cysteine S-nitrosylation (GO:1902083)
Homo sapiens, miEAA, GO Annotations indirect mature

microRNAs (56):
hsa-let-7b-5p, hsa-miR-1-3p, hsa-miR-124-3p, hsa-miR-1277-5p, hsa-miR-147a, hsa-miR-155-5p, hsa-miR-16-5p, hsa-miR-186-3p, hsa-miR-18a-3p, hsa-miR-190a-3p, hsa-miR-19a-5p, hsa-miR-19b-1-5p, hsa-miR-19b-2-5p, hsa-miR-2052, hsa-miR-21-5p, hsa-miR-2113, hsa-miR-218-5p, hsa-miR-223-5p, hsa-miR-297, hsa-miR-31-5p, hsa-miR-32-5p, hsa-miR-335-5p, hsa-miR-3973, hsa-miR-423-5p, hsa-miR-4290,
hsa-miR-4446-5p, hsa-miR-4455, hsa-miR-452-3p, hsa-miR-4747-3p, hsa-miR-488-5p, hsa-miR-5010-3p, hsa-miR-5011-5p, hsa-miR-511-3p, hsa-miR-520g-3p, hsa-miR-520h, hsa-miR-561-3p, hsa-miR-567, hsa-miR-574-5p, hsa-miR-6072, hsa-miR-6083, hsa-miR-642a-5p, hsa-miR-6499-3p, hsa-miR-6734-3p, hsa-miR-6752-3p, hsa-miR-6806-5p, hsa-miR-6818-5p, hsa-miR-6867-5p, hsa-miR-6886-3p, hsa-miR-6891-3p, hsa-miR-7106-3p,
hsa-miR-7113-3p, hsa-miR-8068, hsa-miR-9-3p, hsa-miR-92a-3p, hsa-miR-92b-3p, hsa-miR-938
